nucleotide-excision repair involved in interstrand cross-link repair
Arabidopsis thaliana, Gene Ontology annotations

Any nucleotide-excision repair that is involved in interstrand cross-link repair.

Identifier: GO:1901255
Synonyms: NER involved in ICL repair; NER involved in interstrand cross-link repair; nucleotide-excision repair involved in ICL repair
Parent terms: is a nucleotide-excision repair; part of interstrand cross-link repair
Aspect: biological process
Evidence codes: IBA biological aspect of ancestor

Genes annotated directly (1):
- UVH1 (Restriction endonuclease, type II-like superfamily protein): involved in, IBA
